Organism: Homo sapiens
Source: miEAA, NPInter mature

microRNAs (1):
- hsa-miR-106a-3p

microRNA set: RP11-304F15.7
